# OCTYL SULFAMATE

Organism: Homo sapiens
Source: Probes & Drugs

Targets (12):
- CA12 (carbonic anhydrase 12): biochemical pActivity 8.15
- CA9 (carbonic anhydrase 9): biochemical pActivity 7.6
- CA4 (carbonic anhydrase 4): biochemical pActivity 7.1
- CA6 (carbonic anhydrase 6): biochemical pActivity 6.1
- CA5B (carbonic anhydrase 5B): biochemical pActivity 6.21
- CA7 (carbonic anhydrase 7): biochemical pActivity 7.12
- CA1 (carbonic anhydrase 1): biochemical pActivity 8.46
- CA13 (carbonic anhydrase 13): biochemical pActivity 5.95
- CA14 (carbonic anhydrase 14): biochemical pActivity 6.41
- CA3 (carbonic anhydrase 3): biochemical pActivity 5.04
- CA5A (carbonic anhydrase 5A): biochemical pActivity 5.9
- CA2 (carbonic anhydrase 2): biochemical pActivity 8.57
